Organism: Xenopus tropicalis
Source: Alliance of Genome Resources disease annotations
Evidence codes: IEA electronic annotation

Associated genes (1):
- nphp3 (nephronophthisis 3 (adolescent)): implicated via orthology, IEA based on NPHP3 (Hsa)

Disease: Meckel syndrome 7
A Meckel syndrome that has material basis in an autosomal recessive mutation of the NPHP3 gene on chromosome 3q22.1.
Identifier: DOID:0070121
Synonyms: Goldston syndrome; Meckel-Gruber syndrome, type 7; Meckel like syndrome; Meckel syndrome, type 7; MKS7; NPHP3-related Meckel-like syndrome
Parent terms: is a Meckel syndrome; is a renal-hepatic-pancreatic dysplasia; is a Dandy Walker Cyst; is a Pancreatic Cyst
